Transcription factor: ELF4 (E74 like ETS transcription factor 4)
Species: Homo sapiens
Database: ChEA3 tissue library, innate immunity
Content: genes co-expressed with the factor in samples of this tissue

Co-expressed genes (300):
ZNFX1, TRIM26, FUT4, RELA, MICB, PATL1, ARHGEF11, IL10RA, TNFAIP3, TMEM106A, ELK1, BAZ1A, APOL6, SLC9A8, ZDHHC5, STX11, STARD8, B4GALT5, RNF19B, CMPK2, UBE2Z, TDRD7, RP2, HELZ2, SMURF1,
PLAGL1, GCH1, KLF9, TNFAIP2, ABI1, TICAM1, LRCH1, IFIH1, LYN, LCP2, TRIM14, TLDC2, PML, CCNYL1, PARP14, NFKB1, ZC3H12A, MASTL, RIPK1, N4BP1, RP5-966M1.6, PTPN1, ZC3HAV1, DCP1A, PLSCR1,
TRIM25, TRAF1, TP53INP2, RHBDF2, CFLAR, SPMIP4, AMBRA1, SLAMF7, ISY1-RAB43, MAP3K8, MX2, DHX58, HIVEP2, CD274, PPP1R15B, CGAS, ELOVL7, EHD4, PPTC7, NBN, CYLD, AP5B1, PARP12, NUP62, B4GALT1,
CASP7, RASSF5, DDX60L, RFFL, SUSD6, PLAGL2, SMTNL1, GBP1, OAS3, GPR132, BLZF1, TOR1B, CANT1, PI4K2B, ARHGEF2, SP140L, ZBTB42, IL15RA, TMEM62, DTX3L, RNF31, IL4R, ZBTB22, HERC6, CYTH1,
IMPDH1P10, RUNX3, JAK2, RNF213, TENT2, ATP10A, RAPGEF2, TP53BP2, MYD88, ATXN7L1, CR1L, DRAM1, RAP2C, PIK3AP1, OASL, TAP2, NRBP1, PSEN1, TMEM185B, SMCR8, BAZ2A, SRC, RIGI, GTPBP1, NFE2L2,
NOCT, LACTB, IFIT3, ARHGAP31, CSRNP1, LITAF, MOV10, LARP4B, TRAPPC10, CH17-472G23.4, IRAK2, CYREN, GS1-114I9.3, CCRL2, CMTR1, IFIT1P1, PRKCD, SAV1, SMAD7, PELI1, XBP1, NAPA, GAB2, HERC5, NDST2,
TMEM140, PLEK, TXNDC11, FNIP2, MEFV, TJP2, STAT2, PPP1R3D, MGAT2, BLTP3A, PNRC1, NFKB2, HCG4P11, AGPAT3, ZNRF2, TICAM2, IFNAR2, DENND5A, GBP3, CASP10, MOB3C, ACSL1, MFHAS1, ABTB2, EPG5,
NDEL1, PCGF5, SHFL, KHNYN, ATXN1L, CCR5, APOL1, PPP1R18, SPSB1, PSTPIP2, RSAD2, DDX60, BTN2A1, PLEKHF2, ARL5B, NCOA7, PALM2AKAP2, LILRB4, TAP1, PLA2G4A, MCTP1, EPSTI1, GBP2, XRN1, DENND4A,
NHSL3, CDC73, USP18, RBBP8, RP11-274B21.3, ABCD1, RIN2, BACH1, AQP9, FBXL12, OAS2, GBP4, GUCD1, HIVEP1, TMEM123, SPATA2, TRAF3IP2, IL7, IFIT5, RIPK2, PANX1, RAB43, MAML2, TFEC, RP11-730A19.9,
IFI44, PDGFRL, ELF1, IRF2, CTA-253N17.1, DLST, RP11-274B21.4, ATF3, LILRB3, ANKLE2, FNDC3B, NIBAN1, GORAB, TMEM268, HESX1, FMO4, LAP3, IL1R1, NPLOC4, CAST, TNFRSF10A, SRF, NECTIN2, BATF2, CNOT11,
PRPF3, SBNO2, CASP4, MAP3K5, PHF11, ZC3H3, PIM3, XAF1, EMILIN2, SOD2, ENTPD7, NAMPT, PTGER4, IL27, SLC41A2, OTUD4, CD40, TNFSF8, GPR137B, ACOD1, GTF2B, TNFAIP8, SIGLEC1, CLCF1, RTP4,
GMIP, TBK1, EDEM1, BRPF3, TBC1D22B, FOSL2, AC112198.1, CD44, ZNF513, ARID5A, MTF1, AC009950.1, HLA-F, SRGAP2D, SERPINB9, HAPLN3, ICAM1, ELMO2, JADE2, SIAH2, ATF5, C3orf38, ANTXR2, CDC42SE1, STAT4
